# High confidence set

Organism: Mus musculus
Source: miEAA, miRBase High confidence precursor

microRNAs (455):
mmu-mir-1941 mmu-mir-125b-1 mmu-mir-467a-1 mmu-mir-124-1 mmu-mir-101a mmu-mir-465b-1 mmu-mir-149 mmu-mir-377 mmu-mir-329 mmu-mir-150 mmu-mir-136 mmu-mir-350 mmu-mir-3066 mmu-mir-30a mmu-mir-328 mmu-mir-495 mmu-mir-3091 mmu-mir-27b mmu-mir-223 mmu-mir-382 mmu-mir-200c mmu-mir-669a-9 mmu-let-7c-2 mmu-mir-376a mmu-mir-1a-1
mmu-mir-26a-1 mmu-mir-467d mmu-let-7c-1 mmu-mir-1199 mmu-mir-1955 mmu-mir-133a-2 mmu-mir-698 mmu-mir-1964 mmu-mir-1968 mmu-mir-669a-4 mmu-mir-143 mmu-mir-669a-3 mmu-mir-669p-2 mmu-mir-6933 mmu-mir-183 mmu-mir-668 mmu-mir-574 mmu-mir-199a-2 mmu-mir-5134 mmu-mir-218-2 mmu-mir-127 mmu-mir-28a mmu-mir-503 mmu-mir-6963 mmu-mir-501
mmu-mir-669a-8 mmu-mir-3105 mmu-mir-669a-11 mmu-mir-193b mmu-mir-320 mmu-mir-299b mmu-mir-302d mmu-mir-6977 mmu-mir-132 mmu-mir-291a mmu-mir-1933 mmu-mir-7094-1 mmu-mir-669a-1 mmu-mir-770 mmu-mir-29b-2 mmu-mir-674 mmu-mir-376b mmu-mir-669d-2 mmu-mir-27a mmu-mir-155 mmu-mir-409 mmu-mir-196b mmu-mir-370 mmu-mir-219a-2 mmu-mir-491
mmu-mir-467a-3 mmu-mir-421 mmu-mir-154 mmu-mir-351 mmu-mir-764 mmu-mir-365-1 mmu-mir-204 mmu-mir-181a-1 mmu-mir-191 mmu-mir-708 mmu-mir-374b mmu-mir-425 mmu-mir-1264 mmu-mir-434 mmu-mir-5615-1 mmu-mir-106b mmu-mir-6540 mmu-mir-465c-1 mmu-mir-130b mmu-mir-181d mmu-mir-7652 mmu-mir-5619 mmu-mir-3057 mmu-mir-188 mmu-mir-470
mmu-mir-7683 mmu-mir-34b mmu-mir-669b mmu-mir-874 mmu-mir-7681 mmu-mir-1839 mmu-mir-146b mmu-mir-1198 mmu-mir-1b mmu-mir-449a mmu-mir-669c mmu-mir-467a-9 mmu-mir-465c-2 mmu-mir-3073a mmu-mir-140 mmu-mir-486b mmu-mir-144 mmu-mir-467a-7 mmu-mir-1938 mmu-mir-384 mmu-mir-500 mmu-mir-130a mmu-mir-615 mmu-mir-1247 mmu-mir-6957
mmu-mir-324 mmu-mir-30c-2 mmu-mir-872 mmu-mir-675 mmu-mir-652 mmu-mir-671 mmu-mir-135b mmu-mir-6921 mmu-mir-741 mmu-mir-467a-10 mmu-mir-295 mmu-mir-30e mmu-mir-342 mmu-mir-429 mmu-mir-379 mmu-mir-299a mmu-mir-883a mmu-mir-302a mmu-mir-433 mmu-mir-17 mmu-let-7e mmu-mir-665 mmu-mir-669l mmu-mir-3069 mmu-mir-7230
mmu-mir-875 mmu-mir-129-2 mmu-mir-339 mmu-mir-669a-7 mmu-mir-450a-1 mmu-let-7f-1 mmu-mir-93 mmu-mir-99a mmu-mir-293 mmu-mir-12205 mmu-mir-467a-6 mmu-mir-6913 mmu-mir-15a mmu-mir-16-2 mmu-mir-129-1 mmu-mir-760 mmu-mir-335 mmu-mir-199a-1 mmu-mir-494 mmu-mir-128-1 mmu-mir-9-2 mmu-mir-667 mmu-mir-100 mmu-mir-297b mmu-mir-302c
mmu-mir-20b mmu-mir-323 mmu-mir-7007 mmu-mir-98 mmu-mir-511 mmu-mir-106a mmu-mir-216a mmu-mir-669e mmu-mir-18a mmu-mir-380 mmu-mir-3058 mmu-mir-190b mmu-mir-411 mmu-mir-3070-1 mmu-mir-148a mmu-mir-758 mmu-mir-598 mmu-mir-135a-2 mmu-mir-301a mmu-mir-7656 mmu-mir-463 mmu-mir-1249 mmu-mir-6948 mmu-mir-181b-2 mmu-mir-673
mmu-mir-344c mmu-mir-196a-1 mmu-mir-1843a mmu-mir-879 mmu-mir-33 mmu-mir-669m-1 mmu-mir-700 mmu-mir-344f mmu-mir-880 mmu-mir-672 mmu-mir-195a mmu-mir-1298 mmu-mir-7030 mmu-mir-193a mmu-mir-486a mmu-mir-3079 mmu-mir-361 mmu-mir-29b-1 mmu-mir-326 mmu-mir-135a-1 mmu-mir-6911 mmu-let-7b mmu-mir-31 mmu-mir-592 mmu-mir-222
mmu-mir-1197 mmu-mir-3059 mmu-mir-92a-2 mmu-let-7f-2 mmu-mir-6516 mmu-mir-365-2 mmu-let-7a-2 mmu-mir-187 mmu-mir-34c mmu-mir-6922 mmu-mir-291b mmu-let-7a-1 mmu-mir-292a mmu-mir-192 mmu-mir-199b mmu-mir-410 mmu-mir-6989 mmu-mir-217 mmu-mir-298 mmu-mir-467a-8 mmu-mir-194-2 mmu-mir-369 mmu-mir-133b mmu-mir-7008 mmu-let-7i
mmu-mir-9-1 mmu-mir-18b mmu-mir-16-1 mmu-mir-21a mmu-mir-6958 mmu-mir-653 mmu-mir-802 mmu-mir-148b mmu-mir-542 mmu-mir-547 mmu-mir-544 mmu-mir-532 mmu-mir-9-3 mmu-mir-467c mmu-mir-124-2 mmu-mir-125b-2 mmu-mir-3095 mmu-mir-493 mmu-mir-3109 mmu-mir-669m-2 mmu-mir-3084-1 mmu-mir-330 mmu-mir-30d mmu-mir-210 mmu-mir-590
mmu-mir-878 mmu-mir-147 mmu-mir-679 mmu-mir-107 mmu-mir-125a mmu-mir-7046 mmu-mir-363 mmu-mir-146a mmu-mir-669a-12 mmu-mir-743a mmu-mir-1306 mmu-mir-883b mmu-mir-1981 mmu-mir-29a mmu-mir-3103 mmu-mir-7080 mmu-mir-551b mmu-mir-670 mmu-mir-7223 mmu-mir-19b-2 mmu-mir-669o mmu-mir-101b mmu-mir-376c mmu-mir-340 mmu-mir-5129
mmu-mir-25 mmu-mir-669a-5 mmu-mir-294 mmu-mir-200b mmu-mir-219a-1 mmu-mir-337 mmu-mir-669f mmu-mir-669d mmu-mir-466l mmu-mir-99b mmu-mir-134 mmu-mir-128-2 mmu-mir-465d mmu-mir-669a-2 mmu-mir-1960 mmu-mir-1934 mmu-mir-7094-2 mmu-mir-181b-1 mmu-mir-412 mmu-mir-467a-4 mmu-mir-504 mmu-mir-3085 mmu-mir-1843b mmu-mir-186 mmu-mir-137
mmu-mir-669a-6 mmu-mir-10a mmu-mir-24-2 mmu-mir-296 mmu-mir-378a mmu-mir-30c-1 mmu-mir-3061 mmu-mir-138-1 mmu-mir-124-3 mmu-mir-7070 mmu-mir-344d-3 mmu-mir-873a mmu-mir-23b mmu-mir-465b-2 mmu-mir-5114 mmu-mir-490 mmu-mir-297a-4 mmu-mir-19a mmu-mir-208a mmu-mir-701 mmu-mir-215 mmu-mir-582 mmu-mir-3060 mmu-mir-541 mmu-mir-467a-5
mmu-mir-448 mmu-mir-1a-2 mmu-mir-92a-1 mmu-mir-24-1 mmu-mir-7a-1 mmu-mir-499 mmu-mir-467b mmu-mir-383 mmu-mir-742 mmu-let-7g mmu-mir-190a mmu-mir-345 mmu-mir-194-1 mmu-mir-423 mmu-mir-669p-1 mmu-mir-325 mmu-mir-15b mmu-mir-3093 mmu-mir-1943 mmu-mir-362 mmu-mir-666 mmu-mir-6929 mmu-mir-133a-1 mmu-mir-3072 mmu-mir-200a
mmu-mir-182 mmu-mir-743b mmu-mir-103-1 mmu-mir-450b mmu-mir-26b mmu-mir-300 mmu-mir-20a mmu-mir-297c mmu-mir-669a-10 mmu-mir-881 mmu-mir-181c mmu-mir-205 mmu-mir-467a-2 mmu-mir-3101 mmu-mir-122 mmu-mir-181a-2 mmu-mir-483 mmu-mir-5615-2 mmu-mir-539 mmu-mir-7093 mmu-let-7d mmu-mir-676 mmu-mir-654 mmu-mir-211 mmu-mir-7b
mmu-mir-5107 mmu-mir-3084-2 mmu-mir-466n mmu-mir-374c mmu-mir-3098 mmu-mir-496a mmu-mir-297a-3 mmu-mir-126a mmu-mir-201 mmu-mir-1193 mmu-mir-214 mmu-mir-488 mmu-mir-202 mmu-mir-96 mmu-mir-23a mmu-mir-196a-2 mmu-mir-151 mmu-mir-221 mmu-mir-6970 mmu-mir-32 mmu-mir-466d mmu-mir-7668 mmu-mir-103-2 mmu-mir-338 mmu-mir-30b
mmu-mir-92b mmu-mir-7a-2 mmu-mir-19b-1 mmu-mir-152 mmu-mir-3572 mmu-mir-322 mmu-mir-381 mmu-mir-7218 mmu-mir-139 mmu-mir-450a-2 mmu-mir-290a mmu-mir-540 mmu-mir-212 mmu-mir-3070-2 mmu-mir-34a mmu-mir-7003 mmu-mir-452 mmu-mir-871 mmu-mir-185 mmu-mir-218-1 mmu-mir-22 mmu-mir-1948 mmu-mir-744 mmu-mir-145a mmu-mir-471
mmu-mir-216b mmu-mir-26a-2 mmu-mir-3102 mmu-mir-467e mmu-mir-301b
